Organism: Xenopus tropicalis
Source: Gene Ontology annotations
Aspect: biological process
Evidence codes: IBA biological aspect of ancestor

Genes annotated directly: involved in, IBA (4):
entpd8, entpd1, entpd2, entpd3

Further genes annotated to more specific terms (26):
aldoa, aldob, aldoc, bpgm, eno1, eno3, eno4, entpd4, entpd7, gapdh, gck, gpi, hk1, hk3, hkdc1, hkdc1l, LOC100492955, LOC100493823, pfkm, pfkp, pgam1, pgam2, pgk1, pklr, pkm,
tpi1

GO term: nucleoside diphosphate catabolic process
The chemical reactions and pathways resulting in the breakdown of a nucleoside diphosphate, a compound consisting of a nucleobase linked to a deoxyribose or ribose sugar esterified with diphosphate on the sugar.
Identifier: GO:0009134
Synonyms: nucleoside diphosphate breakdown; nucleoside diphosphate catabolism; nucleoside diphosphate degradation
Parent terms: is a nucleoside diphosphate metabolic process; is a nucleoside phosphate catabolic process
Child terms with annotated genes: purine nucleoside diphosphate catabolic process (24); pyrimidine nucleoside diphosphate catabolic process (2); ribonucleoside diphosphate catabolic process (26)
